Lztfl1
Mus musculus, miEAA, miRTarBase mature

microRNAs (2):
- mmu-miR-208a-5p
- mmu-miR-693-3p
